Organism: Mus musculus
Source: TargetScan Mouse
Method: predicted from conserved seed matches in 3' UTRs; 8mer sites are usually the strongest, then 7mer-m8 and 7mer-A1

Predicted targets whose best site is 7mer-1a (59):
- Adgrl2 (adhesion G protein-coupled receptor L2)
- Ago3 (argonaute RISC catalytic subunit 3)
- Ankrd52 (ankyrin repeat domain 52)
- Arid1b (AT-rich interaction domain 1B)
- Armc1 (armadillo repeat containing 1)
- Arpc1b (actin related protein 2/3 complex, subunit 1B)
- Atp5po (ATP synthase peripheral stalk subunit OSCP)
- Baz1a (bromodomain adjacent to zinc finger domain 1A)
- Bcl6b (B cell CLL/lymphoma 6, member B)
- Chl1 (cell adhesion molecule L1-like)
- Clcn3 (chloride channel, voltage-sensitive 3)
- Clic4 (chloride intracellular channel 4)
- Cltc (clathrin heavy chain)
- Cul5 (cullin 5)
- Cux1 (cut-like homeobox 1)
- Eny2 (ENY2 transcription and export complex 2 subunit)
- Fgf18 (fibroblast growth factor 18)
- Foxo6 (forkhead box O6)
- Glis3 (GLIS family zinc finger 3)
- Gmppa (GDP-mannose pyrophosphorylase A)
- Hdlbp (high density lipoprotein (HDL) binding protein)
- Hikeshi (heat shock protein nuclear import factor)
- Hnrnpu (heterogeneous nuclear ribonucleoprotein U)
- Hs3st3b1 (heparan sulfate (glucosamine) 3-O-sulfotransferase 3B1)
- Ipo7 (importin 7)
- Irf3 (interferon regulatory factor 3)
- Klhl24 (kelch-like 24)
- Kras (Kras proto-oncogene, GTPase)
- Mn1 (Mn1 proto-oncogene, transcriptional regulator)
- Nab1 (Ngfi-A binding protein 1)
- Nfyb (nuclear transcription factor-Y beta)
- Nsd1 (nuclear receptor-binding SET-domain protein 1)
- Pcbp2 (poly(rC) binding protein 2)
- Pih1d1 (PIH1 domain containing 1)
- Psd4 (pleckstrin and Sec7 domain containing 4)
- Ptgs1 (prostaglandin-endoperoxide synthase 1)
- Ptpn13 (protein tyrosine phosphatase, non-receptor type 13)
- Ranbp1 (RAN binding protein 1)
- Rbms3 (RNA binding motif, single stranded interacting protein)
- Rnf24 (ring finger protein 24)
- Rsbn1l (round spermatid basic protein 1-like)
- Rsrc2 (arginine/serine-rich coiled-coil 2)
- Scaf1 (SR-related CTD-associated factor 1)
- Serbp1 (serpine1 mRNA binding protein 1)
- Slc16a1 (solute carrier family 16 (monocarboxylic acid transporters), member 1)
- Slc25a44 (solute carrier family 25, member 44)
- Snx27 (sorting nexin family member 27)
- Sparc (secreted acidic cysteine rich glycoprotein)
- Tbc1d4 (TBC1 domain family, member 4)
- Tbk1 (TANK-binding kinase 1)
- Thoc1 (THO complex 1)
- Ust (uronyl-2-sulfotransferase)
- Uxs1 (UDP-glucuronate decarboxylase 1)
- Vps4b (vacuolar protein sorting 4B)
- Ypel5 (yippee like 5)
- Ywhag (tyrosine 3-monooxygenase/tryptophan 5-monooxygenase activation protein, gamma polypeptide)
- Ywhaz (tyrosine 3-monooxygenase/tryptophan 5-monooxygenase activation protein, zeta polypeptide)
- Yy1 (YY1 transcription factor)
- Zbtb20 (zinc finger and BTB domain containing 20)

Predicted targets whose best site is 7mer-m8 (105):
- Ptchd4 (patched domain containing 4)
- Gabpa (GA repeat binding protein, alpha)
- Nt5c1a (5'-nucleotidase, cytosolic IA)
- Arl8b (ADP-ribosylation factor-like 8B)
- Prpf38b (PRP38 pre-mRNA processing factor 38 (yeast) domain containing B)
- Styx (serine/threonine/tyrosine interaction protein)
- Poglut1 (protein O-glucosyltransferase 1)
- Nucks1 (nuclear casein kinase and cyclin-dependent kinase substrate 1)
- Fbxo22 (F-box protein 22)
- Cep170 (centrosomal protein 170)
- Lrrn3 (leucine rich repeat protein 3, neuronal)
- Rap1a (Rap1a member of RAS oncogene family)
- Dock1 (dedicator of cytokinesis 1)
- Stk40 (serine/threonine kinase 40)
- Srsf3 (serine and arginine-rich splicing factor 3)
- Adck1 (aarF domain containing kinase 1)
- Stk38 (serine/threonine kinase 38)
- Tut7 (terminal uridylyl transferase 7)
- Lamc1 (laminin, gamma 1)
- Map1b (microtubule-associated protein 1B)
- Hp1bp3 (heterochromatin protein 1, binding protein 3)
- Uvrag (UV radiation resistance associated gene)
- Bard1 (BRCA1 associated RING domain 1)
- Wac (WW domain containing adaptor with coiled-coil)
- Fam76a (family with sequence similarity 76, member A)
- Tmem50a (transmembrane protein 50A)
- Rusf1 (RUS family member 1)
- Brms1l (breast cancer metastasis-suppressor 1-like)
- Bptf (bromodomain PHD finger transcription factor)
- Grip1 (glutamate receptor interacting protein 1)
- Bcl7a (B cell CLL/lymphoma 7A)
- Hif1a (hypoxia inducible factor 1, alpha subunit)
- Rfx7 (regulatory factor X, 7)
- Hnrnpa1 (heterogeneous nuclear ribonucleoprotein A1)
- Ccar1 (cell division cycle and apoptosis regulator 1)
- Dcun1d4 (defective in cullin neddylation 1 domain containing 4)
- Tet3 (tet methylcytosine dioxygenase 3)
- Ccdc66 (coiled-coil domain containing 66)
- Cox8a (cytochrome c oxidase subunit 8A)
- Gabpb1 (GA repeat binding protein, beta 1)
- Ric1 (RAB6A GEF complex partner 1)
- Gpm6a (glycoprotein m6a)
- Brwd1 (bromodomain and WD repeat domain containing 1)
- Rc3h2 (ring finger and CCCH-type zinc finger domains 2)
- Zfp652 (zinc finger protein 652)
- Phldb2 (pleckstrin homology like domain, family B, member 2)
- Fgf7 (fibroblast growth factor 7)
- Gpr137c (G protein-coupled receptor 137C)
- Mark3 (MAP/microtubule affinity regulating kinase 3)
- Wdr20 (WD repeat domain 20)
- Epc2 (enhancer of polycomb homolog 2)
- Apbb2 (amyloid beta precursor protein binding family B member 2)
- Clint1 (clathrin interactor 1)
- Scn3b (sodium channel, voltage-gated, type III, beta)
- Ppargc1a (peroxisome proliferative activated receptor, gamma, coactivator 1 alpha)
- Aak1 (AP2 associated kinase 1)
- Map3k7cl (Map3k7 C-terminal like)
- Cep97 (centrosomal protein 97)
- Srp54c (signal recognition particle 54C)
- Ppm1a (protein phosphatase 1A, magnesium dependent, alpha isoform)
- Pdzrn3 (PDZ domain containing RING finger 3)
- Hoxa5 (homeobox A5)
- Cox6b1 (cytochrome c oxidase, subunit 6B1)
- Cdc27 (cell division cycle 27)
- Garem1 (GRB2 associated regulator of MAPK1 subtype 1)
- Gca (grancalcin)
- Trip12 (thyroid hormone receptor interactor 12)
- Utp4 (UTP4 small subunit processome component)
- Tasor (transcription activation suppressor)
- Acad8 (acyl-Coenzyme A dehydrogenase family, member 8)
- Mospd2 (motile sperm domain containing 2)
- Kcna4 (potassium voltage-gated channel, shaker-related subfamily, member 4)
- Elovl2 (ELOVL fatty acid elongase 2)
- Mrrf (mitochondrial ribosome recycling factor)
- Ccdc43 (coiled-coil domain containing 43)
- Tdrd5 (tudor domain containing 5)
- Trim2 (tripartite motif-containing 2)
- Pygo1 (pygopus 1)
- Mier1 (MEIR1 treanscription regulator)
- Nkain3 (Na+/K+ transporting ATPase interacting 3)
- Dennd4c (DENN domain containing 4C)
- Atp6v0a1 (ATPase, H+ transporting, lysosomal V0 subunit A1)
- Nsl1 (NSL1, MIS12 kinetochore complex component)
- Usp14 (ubiquitin specific peptidase 14)
- Snai2 (snail family zinc finger 2)
- Zmiz1 (zinc finger, MIZ-type containing 1)
- Pdp2 (pyruvate dehydrogenase phosphatase catalytic subunit 2)
- Ubr1 (ubiquitin protein ligase E3 component n-recognin 1)
- Tmx3 (thioredoxin-related transmembrane protein 3)
- Jak2 (Janus kinase 2)
- Ddx19a (DEAD box helicase 19a)
- Chmp5 (charged multivesicular body protein 5)
- Lsm14a (LSM14A mRNA processing body assembly factor)
- Hipk2 (homeodomain interacting protein kinase 2)
- Fermt2 (fermitin family member 2)
- Oxct1 (3-oxoacid CoA transferase 1)
- Ube2h (ubiquitin-conjugating enzyme E2H)
- Kpna1 (karyopherin subunit alpha 1)
- Cnot6 (CCR4-NOT transcription complex, subunit 6)
- Hnrnpr (heterogeneous nuclear ribonucleoprotein R)
- Crlf3 (cytokine receptor-like factor 3)
- Kcnh7 (potassium voltage-gated channel, subfamily H (eag-related), member 7)
- Syncrip (synaptotagmin binding, cytoplasmic RNA interacting protein)
- Plagl2 (pleiomorphic adenoma gene-like 2)
- Chd2 (chromodomain helicase DNA binding protein 2)

Predicted targets whose best site is 8mer (161):
Top1, Sgms2, Slc17a5, Rptor, Smg5, Phf20l1, Gm5084, Mxi1, Pgm2l1, Fgf15, Ldlrad4, Kcnv1, Ecpas, Amfr, Foxn3, Arrdc4, Nr2f6, Zzz3, Hecw2, Vps13a, Vkorc1l1, Rad9a, Glcci1, Chd9, Spmip5,
Ankrd12, Cdk17, Stxbp3, Smchd1, Trim67, Ulk2, Tmem132b, Ano5, Atp5pf, Tmem69, Med1, Lrrc58, Hoxa1, Fam91a1, Mrpl32, Tusc3, Slc39a8, Lrrtm2, Frem1, Cox18, Elp1, Tafa1, Prdm8, Cycs, Clip1,
Tnrc6c, Spmip4, Rspry1, Rwdd4a, Sntg1, Strbp, Dynlt5, Lcor, Ncoa2, Wtap, Kcnd3, Rell1, Tet1, Pccb, Pum2, Hoxc8, Dlx5, Sema6a, Dnajc18, Carnmt1, Gclc, Hrnr, Epha7, Dnajc5, Lratd1,
Grb2, Ints2, Ccdc138, Mib1, Magt1, Myh9, Kcng3, Mex3a, Fbxw7, Avpr1a, Htr1f, Actr3, Clca4b, Tbc1d19, Scoc, Ube2d2a, Tnrc6b, Tent4b, Snx11, Rilpl1, U2surp, Ggt7, Sft2d2, Nmd3, Nmt2,
Msl2, Adpgk, Hpd, Ankdd1b, Ap3b1, Paip1, Zfp300, Prkcb, Cd3d, Zc3h6, Hivep1, Creb1, Kmt2a, Rmnd5a, Zbtb38, Fbxo48, Tia1, Fbxl17, Tmem33, Rsbn1, Ccdc80, Rraga, Mal2, Pgap1, Pstpip2,
Wdr45b, Triap1, Magi3, Arl13b, Gm10053, Naa40, Dusp19, Tmem178b, Galnt16, Cnr1, Ttc13, E2f3, Stam, Sesn3, Gata3, Kcnj8, H4c12, Slc25a35, Mmd, Rhoq, Ccdc47, Azin1, Map2, Tmem216, Naa11,
Prr14l, Camsap2, B3galt2, Epn2, Cep135, Mapk8, Pou4f1, Crebrf, Cpap, Cep85l, Ythdf3

microRNA family: miR-433-3p
